deoxyribonucleotide catabolic process
Canis lupus familiaris, Gene Ontology annotations

The chemical reactions and pathways resulting in the breakdown of a deoxyribonucleotide, a compound consisting of deoxyribonucleoside (a base linked to a deoxyribose sugar) esterified with a phosphate group at either the 3' or 5'-hydroxyl group of the sugar.

Identifier: GO:0009264
Synonyms: deoxyribonucleotide breakdown; deoxyribonucleotide catabolism; deoxyribonucleotide degradation
Parent terms: is a catabolic process; is a deoxyribonucleotide metabolic process
Aspect: biological process
Evidence codes: IEA electronic annotation

Genes annotated directly: involved in, IEA (4):
DERA NT5C NT5M SAMHD1
